Organism: Rattus norvegicus
Source: Rat Genome Database, Mammalian Phenotype annotations

Genes whose perturbation gives this phenotype (1):
- Ahr (aryl hydrocarbon receptor): PMID:23859880

Phenotype: hydronephrosis
dilation of the pelvis and calices of one or both kidneys
Identifier: MP:0000519
Synonyms: hydropic kidney; renal pelvic dilation
Parent terms: is a abnormal kidney pelvis morphology
